# regulation of cytokine-mediated signaling pathway

Organism: Gallus gallus
Source: Gene Ontology annotations
Aspect: biological process
Evidence codes: IEA electronic annotation; TAS traceable author statement

Any process that modulates the frequency, rate or extent of the cytokine mediated signaling pathway.

Genes annotated directly (2):
- INFG (interferon gamma): involved in, TAS PMID:19247647
- IRAK2 (interleukin 1 receptor associated kinase 2): involved in, IEA

Further genes annotated to more specific terms (60):
- A0A8V0ZF08
- A0A8V0ZUP5
- ADAM10 (ADAM metallopeptidase domain 10)
- ADAM17 (ADAM metallopeptidase domain 17)
- ADIPOQ (adiponectin, C1Q and collagen domain containing)
- APOA1 (apolipoprotein AI)
- BIRC8 (baculoviral IAP repeat containing 8)
- C1QTNF4 (C1q and TNF related 4)
- CACTIN (cactin, spliceosome C complex subunit)
- CCDC3 (coiled-coil domain containing 3)
- CD74 (CD74 molecule)
- CDC37 (cell division cycle 37)
- CNOT7 (CCR4-NOT transcription complex subunit 7)
- CPNE1 (copine 1)
- CXCR4 (C-X-C motif chemokine receptor 4)
- CYLD (CYLD lysine 63 deubiquitinase)
- EIF4E2 (eukaryotic translation initiation factor 4E family member 2)
- FADD (Fas associated via death domain)
- GAS6 (growth arrest specific 6)
- GFI1 (growth factor independent 1 transcriptional repressor)
- GIGYF2 (GRB10 interacting GYF protein 2)
- GPR182 (G protein-coupled receptor 182)
- IKBKE (inhibitor of nuclear factor kappa B kinase subunit epsilon)
- LAPTM5 (lysosomal protein transmembrane 5)
- METTL3 (methyltransferase like 3)
- MUL1 (mitochondrial E3 ubiquitin protein ligase 1)
- NLRC5 (NLR family CARD domain containing 5)
- OTOP1 (otopetrin 1)
- OTU (deubiquitinase with linear linkage specificity)
- OTUD4 (OTU deubiquitinase 4)
- PARK2 (parkin RBR E3 ubiquitin protein ligase)
- PARP9 (poly(ADP-ribose) polymerase family member 9)
- PTPN2 (protein tyrosine phosphatase non-receptor type 2)
- PTPRC (protein tyrosine phosphatase, receptor type C)
- RBM47 (RNA binding motif protein 47)
- RFFL (ring finger and FYVE like domain containing E3 ubiquitin protein ligase)
- RNF5 (ring finger protein 5)
- ROBO1 (roundabout guidance receptor 1)
- SAMHD1 (SAM and HD domain containing deoxynucleoside triphosphate triphosphohydrolase 1)
- SH2B3 (SH2B adaptor protein 3)
- SHARPIN (SHANK associated RH domain interactor)
- SIGIRR (single Ig and TIR domain containing)
- SLIT2 (slit guidance ligand 2)
- SLIT3 (slit guidance ligand 3)
- SORL1 (sortilin related receptor 1)
- SPATA2 (spermatogenesis associated 2)
- STAP1 (signal transducing adaptor family member 1)
- STAT2 (signal transducer and activator of transcription 2)
- TAX1BP1 (Tax1 binding protein 1)
- TMEM173 (transmembrane protein 173)
- TRAF2 (TNF receptor associated factor 2)
- TRAIP (TRAF interacting protein)
- TRIM32 (tripartite motif containing 32)
- TTLL12 (tubulin tyrosine ligase like 12)
- TXK (TXK tyrosine kinase)
- UBE2K (ubiquitin conjugating enzyme E2 K)
- USP25 (ubiquitin specific peptidase 25)
- VRK2 (VRK serine/threonine kinase 2)
- YTHDF2 (YTH domain family, member 2)
- YTHDF3 (YTH N6-methyladenosine RNA binding protein 3)

Identifier: GO:0001959
Synonyms: regulation of cytokine and chemokine mediated signaling pathway; regulation of cytokine mediated signaling pathway; regulation of cytokine mediated signalling pathway
Parent terms: is a regulation of signal transduction; is a regulation of response to cytokine stimulus
Regulates: regulates cytokine-mediated signaling pathway
Child terms with annotated genes: negative regulation of cytokine-mediated signaling pathway (35); positive regulation of cytokine-mediated signaling pathway (21); regulation of tumor necrosis factor-mediated signaling pathway (20); regulation of type II interferon-mediated signaling pathway (8); regulation of type I interferon-mediated signaling pathway (20); regulation of chemokine-mediated signaling pathway (5); regulation of interleukin-6-mediated signaling pathway (2); regulation of Kit signaling pathway (1); regulation of interleukin-2-mediated signaling pathway (1); regulation of interleukin-4-mediated signaling pathway (1); regulation of macrophage colony-stimulating factor signaling pathway (1); regulation of interleukin-17-mediated signaling pathway (1); regulation of macrophage migration inhibitory factor signaling pathway (2); regulation of interleukin-1-mediated signaling pathway (4)
